Organism: Sus scrofa
Source: Gene Ontology annotations
Aspect: biological process
Evidence codes: IBA biological aspect of ancestor

Genes annotated directly (1):
- DEGS2 (delta 4-desaturase, sphingolipid 2): involved in, IBA

GO term: sphinganine metabolic process
The chemical reactions and pathways involving sphinganine, D-erythro-2-amino-1,3-octadecanediol.
Identifier: GO:0006667
Synonyms: dihydrosphingosine metabolic process; dihydrosphingosine metabolism; sphinganine metabolism
Parent terms: is a diol metabolic process; is a sphingoid metabolic process
